Organism: Homo sapiens
Source: LncTarD

Positively regulated targets (2):
- SOS1 (SOS Ras/Rac guanine nucleotide exchange factor 1): Acute myeloid leukemia, ceRNA(miR-217), cell growth(+);apoptosis process(-); PMID 32609259
- MAP3K7 (mitogen-activated protein kinase kinase kinase 7): Hepatocellular carcinoma, cell proliferation(+);cancer progression(+); PMID 33727826

Regulator (lncRNA or gene): MROCKI (MARCKS cis regulating lncRNA promoter of cytokines and inflammation)
